microRNA set: Irf4
Species: Mus musculus
Database: miEAA, TransmiR Transcription factors precursor

microRNAs (581):
mmu-mir-669a-6, mmu-mir-12182, mmu-mir-340, mmu-mir-7119, mmu-mir-7678, mmu-mir-7227, mmu-mir-3068, mmu-mir-1843a, mmu-mir-1306, mmu-mir-760, mmu-mir-7074, mmu-mir-7233, mmu-mir-12187, mmu-mir-7659, mmu-mir-297a-4, mmu-mir-709, mmu-mir-467a-3, mmu-mir-681, mmu-mir-6935, mmu-mir-7016, mmu-mir-7672, mmu-mir-7649, mmu-mir-1898, mmu-mir-702, mmu-mir-6952,
mmu-mir-7656, mmu-mir-6915, mmu-mir-212, mmu-mir-7231, mmu-mir-7009, mmu-mir-700, mmu-mir-8092, mmu-mir-6897, mmu-mir-669a-8, mmu-mir-7118, mmu-mir-5627, mmu-mir-6361, mmu-mir-6931, mmu-mir-7078, mmu-mir-6942, mmu-mir-3076, mmu-mir-1927, mmu-mir-7651, mmu-mir-7081, mmu-mir-6896, mmu-mir-1900, mmu-mir-6907, mmu-mir-7042, mmu-mir-3066, mmu-mir-1938,
mmu-mir-6988, mmu-mir-6546, mmu-mir-361, mmu-mir-669g, mmu-mir-6409, mmu-mir-669i, mmu-mir-486a, mmu-mir-669m-2, mmu-mir-1931, mmu-mir-5129, mmu-mir-6967-2, mmu-mir-19a, mmu-mir-5617, mmu-mir-301b, mmu-mir-3473g, mmu-mir-466b-4, mmu-mir-351, mmu-mir-128-2, mmu-mir-762, mmu-mir-8116, mmu-mir-143, mmu-mir-6386, mmu-mir-1843b, mmu-mir-345, mmu-mir-6911,
mmu-mir-7024, mmu-mir-21a, mmu-mir-467c, mmu-mir-466f-1, mmu-mir-322, mmu-mir-467d, mmu-mir-687, mmu-mir-1949, mmu-mir-5125, mmu-mir-5135, mmu-mir-6986, mmu-mir-664, mmu-mir-6898, mmu-mir-6917, mmu-mir-6948, mmu-mir-7235, mmu-mir-7687, mmu-mir-8097, mmu-mir-6970, mmu-mir-30c-1, mmu-mir-20a, mmu-mir-12197, mmu-mir-6997, mmu-mir-5710, mmu-mir-673,
mmu-mir-7083, mmu-mir-1953, mmu-mir-501, mmu-mir-12186, mmu-mir-7670, mmu-mir-7023, mmu-mir-7220, mmu-mir-23a, mmu-mir-219a-1, mmu-mir-467a-5, mmu-mir-466b-8, mmu-mir-103-2, mmu-mir-669k, mmu-mir-744, mmu-mir-18a, mmu-mir-15b, mmu-mir-7647, mmu-mir-467a-8, mmu-mir-6949, mmu-mir-669a-2, mmu-mir-1839, mmu-mir-6993, mmu-mir-466b-1, mmu-mir-362, mmu-mir-26b,
mmu-mir-3474, mmu-mir-5107, mmu-mir-6359, mmu-mir-6901, mmu-mir-669a-7, mmu-mir-8102, mmu-mir-5130, mmu-mir-7012, mmu-mir-500, mmu-mir-7040, mmu-mir-695, mmu-mir-7091, mmu-mir-3077, mmu-mir-425, mmu-mir-449b, mmu-mir-7075, mmu-mir-106b, mmu-mir-6905, mmu-mir-27a, mmu-mir-684-2, mmu-mir-669a-9, mmu-mir-338, mmu-mir-28a, mmu-mir-7665, mmu-mir-6958,
mmu-mir-3075, mmu-mir-12190, mmu-mir-467a-6, mmu-mir-7b, mmu-mir-5620, mmu-mir-6908, mmu-mir-8107, mmu-mir-6904, mmu-mir-7682, mmu-mir-7085, mmu-mir-466b-5, mmu-mir-12191, mmu-mir-185, mmu-mir-7001, mmu-mir-7240, mmu-mir-1948, mmu-mir-6974, mmu-mir-669c, mmu-mir-5131, mmu-mir-3618, mmu-mir-8095, mmu-mir-3968, mmu-mir-466c-3, mmu-mir-5132, mmu-mir-6987,
mmu-mir-12202, mmu-mir-6930, mmu-mir-669a-5, mmu-mir-6959, mmu-mir-491, mmu-mir-7080, mmu-mir-7663, mmu-mir-7000, mmu-mir-7069, mmu-mir-669l, mmu-mir-1934, mmu-mir-1932, mmu-mir-5625, mmu-mir-706, mmu-mir-5123, mmu-mir-6973b, mmu-mir-1946b, mmu-mir-6418, mmu-mir-6538, mmu-mir-1956, mmu-mir-3102, mmu-mir-6925, mmu-mir-32, mmu-mir-467a-9, mmu-mir-3083b,
mmu-mir-101b, mmu-mir-30d, mmu-mir-7578, mmu-mir-504, mmu-mir-6921, mmu-mir-6968, mmu-mir-6995, mmu-mir-6979, mmu-mir-5133, mmu-let-7i, mmu-mir-721, mmu-mir-19b-1, mmu-mir-101a, mmu-mir-3058, mmu-mir-7671, mmu-mir-6900, mmu-mir-145a, mmu-mir-5615-2, mmu-mir-6345, mmu-mir-669a-12, mmu-mir-5615-1, mmu-mir-669p-1, mmu-mir-6399, mmu-mir-467a-1, mmu-mir-6912,
mmu-mir-139, mmu-mir-7063, mmu-mir-7036b, mmu-mir-669h, mmu-mir-7681, mmu-mir-669a-10, mmu-mir-331, mmu-mir-1893, mmu-mir-6403, mmu-mir-219a-2, mmu-mir-693, mmu-mir-129-1, mmu-mir-151, mmu-mir-6964, mmu-mir-297c, mmu-mir-7032, mmu-mir-155, mmu-mir-1895, mmu-mir-339, mmu-mir-3091, mmu-mir-6984, mmu-mir-467a-10, mmu-mir-12205, mmu-mir-6376, mmu-mir-5112,
mmu-mir-466n, mmu-mir-697, mmu-mir-466b-6, mmu-mir-3069, mmu-mir-7683, mmu-mir-191, mmu-mir-669o, mmu-mir-497b, mmu-mir-3087, mmu-mir-719, mmu-mir-16-2, mmu-mir-6769b, mmu-mir-6943, mmu-mir-3112, mmu-mir-3065, mmu-mir-182, mmu-mir-6939, mmu-mir-7653, mmu-mir-466l, mmu-mir-26a-2, mmu-mir-9718, mmu-mir-207, mmu-mir-692-2, mmu-mir-1892, mmu-mir-7676-2,
mmu-mir-6933, mmu-mir-669m-1, mmu-mir-6392, mmu-mir-7038, mmu-mir-6916, mmu-mir-103-1, mmu-mir-467b, mmu-mir-718, mmu-mir-5046, mmu-mir-7031, mmu-mir-449c, mmu-mir-7060, mmu-mir-466m, mmu-mir-146a, mmu-mir-5098, mmu-mir-16-1, mmu-mir-25, mmu-mir-3100, mmu-mir-7030, mmu-mir-7013, mmu-mir-467a-4, mmu-mir-671, mmu-mir-130b, mmu-mir-598, mmu-mir-6924,
mmu-mir-6367, mmu-mir-8117, mmu-mir-193a, mmu-mir-93, mmu-mir-8112, mmu-mir-6902, mmu-mir-6937, mmu-mir-466b-3, mmu-mir-6357, mmu-mir-1955, mmu-mir-7237, mmu-mir-669b, mmu-mir-92a-1, mmu-mir-8109, mmu-mir-7076, mmu-mir-7087, mmu-mir-7088, mmu-mir-7049, mmu-mir-483, mmu-mir-466a, mmu-mir-7033, mmu-mir-17, mmu-mir-6960, mmu-mir-24-2, mmu-mir-8118,
mmu-mir-297a-3, mmu-mir-7090, mmu-mir-1198, mmu-mir-7675, mmu-mir-6962, mmu-mir-3535, mmu-mir-6906, mmu-mir-8105, mmu-mir-3074-2, mmu-mir-7022, mmu-mir-5120, mmu-mir-7648, mmu-mir-1904, mmu-mir-466h, mmu-mir-7654, mmu-mir-7041, mmu-mir-466b-7, mmu-mir-6926, mmu-mir-7079, mmu-mir-343, mmu-mir-466o, mmu-mir-6947, mmu-mir-7669, mmu-mir-6965, mmu-mir-8106,
mmu-mir-467a-2, mmu-mir-7658, mmu-mir-568, mmu-mir-378a, mmu-mir-6957, mmu-mir-3473e, mmu-mir-7053, mmu-mir-3078, mmu-mir-688, mmu-mir-7664, mmu-mir-5103, mmu-mir-152, mmu-mir-713, mmu-mir-705, mmu-mir-188, mmu-mir-7002, mmu-mir-6516, mmu-mir-674, mmu-mir-124-1, mmu-mir-669a-4, mmu-mir-3109, mmu-mir-6954, mmu-mir-7052, mmu-mir-879, mmu-mir-5128,
mmu-mir-6998, mmu-mir-5618, mmu-mir-7073, mmu-mir-6955, mmu-mir-12198, mmu-mir-7058, mmu-mir-6236, mmu-mir-532, mmu-mir-669a-3, mmu-mir-423, mmu-mir-30e, mmu-mir-7034, mmu-mir-5104b, mmu-mir-135b, mmu-mir-1933, mmu-mir-8094, mmu-mir-3108, mmu-mir-3473c, mmu-mir-147, mmu-mir-107, mmu-mir-7115, mmu-mir-6919, mmu-mir-3094, mmu-mir-669a-1, mmu-mir-8101,
mmu-mir-1947, mmu-mir-1271, mmu-mir-7116, mmu-mir-6976, mmu-mir-669j, mmu-mir-8096, mmu-mir-503, mmu-mir-196a-1, mmu-mir-1942, mmu-mir-7a-1, mmu-mir-872, mmu-mir-3064, mmu-mir-8120, mmu-mir-3098, mmu-mir-7089, mmu-mir-3101, mmu-mir-297b, mmu-mir-467g, mmu-mir-297a-2, mmu-mir-874, mmu-mir-467e, mmu-mir-6945, mmu-mir-6914, mmu-mir-7674, mmu-mir-680-1,
mmu-mir-8114, mmu-mir-8093, mmu-mir-707, mmu-mir-6999, mmu-mir-12188, mmu-mir-12193, mmu-mir-1192, mmu-mir-203, mmu-mir-466c-2, mmu-mir-7029, mmu-mir-3086, mmu-mir-1907, mmu-mir-3084-1, mmu-mir-1249, mmu-mir-7661, mmu-mir-467a-7, mmu-mir-6946, mmu-mir-5623, mmu-mir-5134, mmu-mir-6975, mmu-mir-12196, mmu-mir-3569, mmu-mir-1945, mmu-mir-9-2, mmu-mir-5616,
mmu-mir-7064, mmu-mir-7086, mmu-mir-5100, mmu-mir-350, mmu-mir-3473f, mmu-mir-7219, mmu-mir-15a, mmu-mir-5114, mmu-mir-8098, mmu-mir-704, mmu-mir-342, mmu-mir-669e, mmu-mir-3104, mmu-mir-6910, mmu-mir-6971, mmu-mir-6977, mmu-mir-466f-2, mmu-mir-6387, mmu-mir-1929, mmu-mir-148b, mmu-mir-3081, mmu-mir-466b-2, mmu-mir-1970b, mmu-mir-669f, mmu-mir-8108,
mmu-mir-5624, mmu-mir-3082, mmu-mir-12185, mmu-mir-8099-1, mmu-mir-466p, mmu-mir-1951, mmu-mir-7117, mmu-mir-669d, mmu-mir-7061, mmu-mir-6990, mmu-mir-7019, mmu-mir-1964, mmu-mir-7068, mmu-mir-3971, mmu-mir-3097, mmu-mir-5136, mmu-mir-8113, mmu-mir-7008, mmu-mir-1291, mmu-mir-6407, mmu-mir-7212, mmu-mir-326, mmu-mir-1894, mmu-mir-6967-1, mmu-mir-330,
mmu-mir-574, mmu-mir-466e, mmu-mir-301a, mmu-mir-466g, mmu-mir-186, mmu-mir-7082, mmu-mir-1967, mmu-mir-7003, mmu-mir-6371, mmu-mir-6364, mmu-mir-5122, mmu-mir-692-3, mmu-mir-1950, mmu-mir-7223, mmu-mir-12180, mmu-mir-8100, mmu-mir-6374, mmu-mir-132, mmu-mir-6951, mmu-mir-466f-3, mmu-mir-669a-11, mmu-mir-1982, mmu-mir-5121, mmu-mir-7045, mmu-mir-33,
mmu-mir-6982, mmu-mir-6922, mmu-mir-190b, mmu-mir-6991, mmu-mir-701, mmu-mir-1958, mmu-mir-320, mmu-mir-7650, mmu-mir-3084-2, mmu-mir-466c-1, mmu-mir-101c, mmu-mir-1199, mmu-mir-6541, mmu-mir-6241, mmu-mir-1943, mmu-mir-3572, mmu-mir-8119, mmu-mir-6983, mmu-mir-5619, mmu-mir-12192, mmu-mir-6920, mmu-mir-7677, mmu-mir-669p-2, mmu-mir-7017, mmu-mir-1930,
mmu-mir-200c, mmu-mir-7039, mmu-mir-1970c, mmu-mir-6928, mmu-let-7g, mmu-mir-7054, mmu-mir-6989, mmu-mir-141, mmu-mir-466d, mmu-mir-6996, mmu-mir-6913, mmu-mir-12201, mmu-mir-1190, mmu-mir-8111, mmu-mir-7065, mmu-mir-877, mmu-mir-546, mmu-mir-7067, mmu-mir-5113, mmu-mir-7026, mmu-mir-449a, mmu-mir-7077, mmu-mir-7021, mmu-mir-6388, mmu-mir-7015,
mmu-mir-7018, mmu-mir-5101, mmu-mir-669d-2, mmu-mir-6973a, mmu-mir-7037, mmu-mir-3057
